Cell type: Effector memory CD8 T cell, Peripheral blood
Species: Homo sapiens
Database: CellMarker 2.0
Papers: Effects of sex and aging on the immune cell landscape as assessed by single-cell transcriptomic analysis. Proceedings of the National Academy of Sciences of the United States of America 2021 (PMID 34385315)
Tissue: Peripheral blood
Condition: normal

Marker genes (1):
- GZMK (granzyme K): experiment (PMID 34385315)
